# development of primary male sexual characteristics

Organism: Homo sapiens
Source: miEAA, miRPathDB GO Biological process mature

microRNAs (43):
hsa-miR-101-3p, hsa-miR-126-3p, hsa-miR-135a-5p, hsa-miR-140-5p, hsa-miR-143-3p, hsa-miR-144-3p, hsa-miR-145-5p, hsa-miR-146a-5p, hsa-miR-155-5p, hsa-miR-181a-5p, hsa-miR-182-5p, hsa-miR-184, hsa-miR-18a-5p, hsa-miR-195-5p, hsa-miR-196b-5p, hsa-miR-199a-5p, hsa-miR-200a-3p, hsa-miR-200b-3p, hsa-miR-200c-3p, hsa-miR-205-5p, hsa-miR-206, hsa-miR-21-5p, hsa-miR-218-5p, hsa-miR-221-3p, hsa-miR-222-3p,
hsa-miR-224-5p, hsa-miR-23b-3p, hsa-miR-27a-3p, hsa-miR-29a-3p, hsa-miR-29b-3p, hsa-miR-34a-5p, hsa-miR-34c-5p, hsa-miR-365a-3p, hsa-miR-429, hsa-miR-494-3p, hsa-miR-548ac, hsa-miR-548bb-3p, hsa-miR-548d-3p, hsa-miR-548h-3p, hsa-miR-548z, hsa-miR-630, hsa-miR-9-5p, hsa-miR-96-5p
